Organism: Gallus gallus
Source: Gene Ontology annotations
Aspect: biological process
Evidence codes: IEA electronic annotation

Genes annotated directly: involved in, IEA (6):
- A0A8V0ZCF9
- CREB3L1 (cAMP responsive element binding protein 3 like 1)
- E2F2 (E2F transcription factor 2)
- EPN2 (epsin 2)
- SEMA6A (semaphorin 6A)
- THBS1 (thrombospondin 1)

GO term: negative regulation of sprouting angiogenesis
Any process that stops, prevents or reduces the frequency, rate or extent of sprouting angiogenesis.
Identifier: GO:1903671
Synonyms: down regulation of sprouting angiogenesis; down-regulation of sprouting angiogenesis; downregulation of sprouting angiogenesis
Parent terms: is a negative regulation of angiogenesis; is a regulation of sprouting angiogenesis
Regulates: negatively regulates sprouting angiogenesis
Child terms with annotated genes: negative regulation of cell adhesion involved in sprouting angiogenesis (1)
